Relations of Homo sapiens CCDC9 in curated interaction databases, through Pathway Commons

CCDC9 interacts with AAMP (BioGRID) [PMID 33961781]; AGR2 (BioGRID) [PMID 30575818]; AKAP17A (BioGRID) [PMID 33961781]; AP3M1 (BioGRID) [PMID 33961781]; ARGLU1 (BioGRID) [PMID 33961781]; ARL6IP4 (IntAct/BioGRID) [PMID 26186194, 28514442, 33961781]; ATG16L1 (BioGRID) [PMID 30196744, 37689310]; BMI1 (IntAct) [PMID 34316702]; CASC3 (BioGRID) [PMID 33961781]; CDC34 (BioGRID) [PMID 33961781]; CFTR (IntAct) [PMID 35156780]; CLK3 (BioGRID) [PMID 33961781]; CTBP1 (BioGRID) [PMID 34133714]; DCAF4 (BioGRID) [PMID 37689310]; DDX39B (BioGRID) [PMID 27684187]; E2F3 (IntAct) [PMID 22157815]; EIF4A3 (IntAct/BioGRID) [PMID 23084401, 33961781]; ELAVL2 (IntAct/BioGRID) [PMID 28514442, 33961781]; EP300 (BioGRID) [PMID 33742100]; EZH2 (BioGRID) [PMID 27634302]; FYTTD1 (BioGRID) [PMID 33961781]; HIRIP3 (BioGRID) [PMID 33961781]; HNRNPC (BioGRID) [PMID 33961781]; HOOK1 (BioGRID) [PMID 34133714]; HSPA9 (BioGRID) [PMID 33961781].
CCDC9 interacts with HTT (IntAct) [PMID 32814053]; ID1 (IntAct/BioGRID) [PMID 26496610]; KIF1B (IntAct/BioGRID) [PMID 29395067, 32814053]; KIF1C (BioGRID) [PMID 33961781]; LUC7L2 (IntAct/BioGRID) [PMID 26186194, 28514442, 33961781]; MAGI1 (IntAct) [PMID 28514442]; MAGOH (IntAct/BioGRID) [PMID 23084401]; MARCKS (BioGRID) [PMID 30942445]; MARK2 (BioGRID) [PMID 35271311]; MDC1 (IntAct/BioGRID) [PMID 29656893]; MYCN (BioGRID) [PMID 35013218]; NCBP3 (IntAct/BioGRID) [PMID 32960270, 33961781]; NIF3L1 (BioGRID) [PMID 33961781]; NKAPD1 (IntAct/BioGRID) [PMID 28514442, 33961781]; NUP42 (BioGRID) [PMID 33961781]; ODF2 (IntAct) [PMID 35709258]; PABPC5 (BioGRID) [PMID 33961781]; PABPN1 (BioGRID) [PMID 33961781]; PAIP1 (BioGRID) [PMID 33961781]; PIP4K2A (IntAct/BioGRID) [PMID 28514442]; PNMA2 (BioGRID) [PMID 33961781]; PNN (IntAct/BioGRID) [PMID 28514442, 33961781]; POT1 (IntAct/BioGRID) [PMID 21044950]; PPP2R1A (BioGRID) [PMID 33961781]; PPP2R1B (BioGRID) [PMID 33961781].
CCDC9 interacts with PPP2R2A (BioGRID) [PMID 33961781]; PPP2R2D (BioGRID) [PMID 33961781]; PPP2R3B (BioGRID) [PMID 33961781]; PRMT1 (BioGRID) [PMID 34728620]; PRPF40A (IntAct/BioGRID) [PMID 26186194, 28514442, 33961781]; RALYL (IntAct/BioGRID) [PMID 26186194, 28514442, 33961781]; RBM8A (IntAct/BioGRID) [PMID 26496610]; RNPS1 (BioGRID) [PMID 33961781]; SAP18 (BioGRID) [PMID 33961781]; SARNP (IntAct/BioGRID) [PMID 28514442, 33961781]; SNIP1 (IntAct/BioGRID) [PMID 26186194, 28514442, 33961781]; SNRNP70 (BioGRID) [PMID 33961781]; SRSF3 (BioGRID) [PMID 33961781]; SRSF7 (BioGRID) [PMID 33961781]; SRSF8 (BioGRID) [PMID 33961781]; STN1 (BioGRID) [PMID 33961781]; TADA2B (BioGRID) [PMID 33961781]; TBCCD1 (BioGRID) [PMID 33961781]; TBL1XR1 (BioGRID) [PMID 33961781]; TDRD3 (BioGRID) [PMID 29395067]; TERF1 (IntAct/BioGRID) [PMID 21044950]; THOC2 (IntAct/BioGRID) [PMID 26496610]; THOC5 (IntAct/BioGRID) [PMID 26496610]; THOC7 (IntAct/BioGRID) [PMID 26496610]; TIMM50 (BioGRID) [PMID 33961781].
CCDC9 interacts with TINF2 (IntAct/BioGRID) [PMID 21044950]; TMEM184B (IntAct/BioGRID) [PMID 28514442, 33961781]; TMT1A (BioGRID) [PMID 33961781]; TUBA1B (BioGRID) [PMID 35831314]; USP9Y (BioGRID) [PMID 33961781]; VTI1B (IntAct/BioGRID) [PMID 26186194, 28514442, 33961781]; WDR54 (BioGRID) [PMID 33961781]; WFS1 (IntAct) [PMID 32814053]; WSB2 (IntAct/BioGRID) [PMID 28514442, 33961781]; ZC3H11A (BioGRID) [PMID 33961781]; ZC3H14 (BioGRID) [PMID 33961781]; ZRANB1 (BioGRID) [PMID 35944360]; ZZEF1 (BioGRID) [PMID 35831314].